Gene set: KSR2 human kinase ARCHS4 coexpression
Species: Homo sapiens
Database: Enrichr library ARCHS4 Kinases Coexp
Set type: genes whose expression correlates most with the named gene across public RNA-seq samples
Resource: http://amp.pharm.mssm.edu/archs4

Genes (299):
ATXN3, NTRK3, MTCYBP7, SYT11, RP11-484L7.1, LPIN3, SRCIN1, MTND2P16, PPIAL4G, RP11-1113L8.6, UNC5A, ATP8A2, MTCO2P22, CNKSR3, CHN1, FAM169BP, RP11-455G16.1, ADAMTSL3, RP11-124L9.2, KIAA1549L, ATP1A4, FAM241A, ZDHHC15, CNDP1, ARL10,
KPNA5, KIF5A, SRD5A1, DLGAP1, HERC2P5, CEP43, SLC6A17, CACNG8, NFASC, RP11-153M7.3, STXBP5L, DMAC2L, GABBR2, MTCYBP19, PDZD7, LRTM1, SLITRK4, TSPAN7, WFDC1, MIPOL1, NOS1, FBXO15, AJAP1, SNAP25, ANK3,
APBA1, SYP, ADAM32, OTUD7A, TMEM212, GRIN2B, PLCB1, SCN3B, PSD3, ZNF365, WTIP, ASTN2, SEPTIN7P2, IDS, SLC24A2, PEX5L, RIC3, SLCO1A2, PPP1R9A, CDC27P1, ZNF562, CNKSR2, GPLD1, GALR1, SCN2A,
MIXL1, RASEF, SHISA9, ACOT11, KCNJ6, ZNF26, SEZ6, FSIP2, GAD2, RPH3A, PRRT2, RASGRF1, UNC13A, CNR2, CYP46A1, SLC12A5, RBFOX3, MAP1A, AK5, ACKR2, ADCY1, OLA1P3, TMEM179, FAM153B, GABRB3,
MYT1L, ZNF493, HLA-V, HYDIN2, DLG2, KCNV1, CLN5, SGIP1, PTPRN2, KCNH1, TMEM106B, KCNB1, NPFFR1, DIRAS2, PTGR3, RP11-536C10.3, MROH7, FRRS1L, RGS7, LLNLF-187D8.1, AC006509.7, GNAO1, PNMA2, RNFT2, LYPD5,
CACNB4, NOL4, RIMBP2, TCEAL6, TTBK1, DISP2, WIPF3, MCF2L2, TTC7B, ZNF333, ZNF891, CCDC125, MRTFB, RP11-47I22.4, PPP2R2C, SNAP91, KCNMA1, KCNK6, FAM135B, KCNA2, NEK8, RIMS2, SLC4A10, ADAMTS18, MTND4P24,
DNM3, KCNA1, TPH2, MAST4, BSN, NMNAT2, PCLO, FGF13, ADAMTS4, WDPCP, SAMD12, LINC02898, SCN8A, SCN2B, CAMK2B, ATP2B3, RUNDC3A, RP11-93O17.2, KIF6, GPR137C, DLGAP3, SLC60A2P1, DOCK3, CABP1, CCNI2,
GSTO2, SYT1, AL023806.1, AC079753.4, CSTPP1, ZNF670-ZNF695, TPH1, GNRHR2, RPAP2, MTRNR2L5, ARHGEF9, CNTN1, GABRA4, FAM228B, RBFOX1, CDKL5, PCDHA4, STARD9, PHACTR3, ANKRD36BP2, MTHFD2P1, ATP2B2, NALCN, RP4-569D19.5, GRM5,
TMOD2, SSTR2, STXBP1, LONRF2, NOPCHAP1, ZBTB20, MAPT, PGBD5, CSMD1, ZNF688, INTU, SV2B, MTATP6P2, DGKB, KALRN, RYR3, ZNF471, ZNF713, SLC25A45, KCNH5, NCOA1, KIF1A, NRXN3, GRIN2A, FAM221A,
PCDHB1, FOXL2NB, MTND5P13, CFAP69, SHOX, SPATA4, NEGR1, HECW1, MTRFR, ST8SIA3, PKD1L2, NDRG4, ACSL6, SYN2, XKR4, TTLL7, CYB5R5, AP3B2, CYSLTR1, EML6, GABRG1, TMEM130, ZNF585B, CACNA1B, C4orf36,
KCNC4, RP11-113I24.1, SPATA6L, KIAA1328, CPEB1, MAPK8IP2, AC008072.1, MYLK3, FRK, OPCML, KCNC2, MGAT4C, HNRNPA1P54, DNAJC6, CELF4, CACNA1A, RP11-307A17.2, ANKS1B, AC063976.7, SVOP, KCNT1, ZNF483, PHF24, FMN2, AKR1B15,
LINC02210, PREPL, ZNF383, CADM2, GADL1, GRM1, MTCYBP18, CCDC122, ZNF70, ZC3H11D, SYT16, DPP6, ASB3, GRIA2, RP3-499B10.3, BTBD19, CA5A, CCDC144A, ADAM22, FTO, OR5P1P, ANK2, CAMK2A, PEG3
